# perioperative genomic profiles

Organism: Homo sapiens
Source: Harmonizome dataset GAD Gene-Disease Associations
Set type: disease
Association: gene-disease associations curated from genetic association studies
Measurement: genetic association by data aggregation from genome-wide association and other genetic association studies

disease cluster belonging to disease group other (Genetic Association Database)

Genes (23):
- F7 (coagulation factor VII)
- ADRB2 (adrenoceptor beta 2)
- BCHE (butyrylcholinesterase)
- ACE (angiotensin I converting enzyme)
- TPMT (thiopurine S-methyltransferase)
- ABO (ABO, alpha 1-3-N-acetylgalactosaminyltransferase and alpha 1-3-galactosyltransferase)
- F5 (coagulation factor V)
- MYH7 (myosin heavy chain 7)
- HBB (hemoglobin subunit beta)
- LTA (lymphotoxin alpha)
- CYP3A5 (cytochrome P450 family 3 subfamily A member 5)
- CYP2D6 (cytochrome P450 family 2 subfamily D member 6 (gene/pseudogene))
- PFKFB1 (6-phosphofructo-2-kinase/fructose-2,6-biphosphatase 1)
- TNF (tumor necrosis factor)
- CYP3A4 (cytochrome P450 family 3 subfamily A member 4)
- CYP2C19 (cytochrome P450 family 2 subfamily C member 19)
- CCR5 (C-C motif chemokine receptor 5)
- ABCA1 (ATP binding cassette subfamily A member 1)
- PRKY (protein kinase Y-linked (pseudogene))
- CYP2C9 (cytochrome P450 family 2 subfamily C member 9)
- MTHFR (methylenetetrahydrofolate reductase)
- APOE (apolipoprotein E)
- F2 (coagulation factor II, thrombin)
